microRNA: hsa-miR-10527-5p
Species: Homo sapiens
Database: DIANA-TarBase v9

Targets supported by HITS-CLIP (39):
ANKHD1-EIF4EBP3, HECTD1, HNRNPA0, TSPYL5, MAGED4, MAP1B, TMEM168, FUBP1, OGT, RRAGD, PLXNA2, GPBP1L1, RIF1, ARID1B, HNRNPH3, CNOT8, RBM25, ILRUN, RNGTT, PDE3B, ANKHD1, UBE2K, ENC1, DENND2B, CRACD,
WDR4, YWHAZ, HES1, PPP1CB, ST7, CSE1L, SEMA6A, NUFIP2, NEXMIF, HPS5, TSPYL4, SPTBN1, TP53INP1, SUGP2
